Gene set: Astrocytes in Cerebrum
Species: Homo sapiens
Database: Enrichr library Descartes Cell Types and Tissue 2021
Set type: marker genes of a cell type
Resource: https://descartes.brotmanbaty.org/bbi/human-gene-expression-during-development/

Genes (188):
ACSBG1, ADAMTS12, ADGB, AGBL1, AGT, AK7, ALDH1L1-AS2, ANKRD66, AQP4, ARHGEF26, ARL6IP1P3, BBOX1, BTBD17, C10orf105, C14orf180, C1orf87, C1QL4, CAPSL, CARM1LP, CATIP, CCDC198, CD38, CDHR4, CFAP107, CFAP126,
CFAP157, CFAP210, CFAP276, CFAP299, CFAP43, CFAP44, CFAP46, CFAP47, CFAP52, CFAP54, CFAP57, CFAP73, CFAP77, CIMAP3, CIMIP2C, CLDN10, CLXN, COL22A1, COL27A1, COL2A1, CPXM2, CRNDE, CYP26B1, CYP26C1, DAW1,
DDO, DNAAF1, DNAAF3, DNAH12, DNAH7, DNAH9, DNAI2, DNAI3, DNAI7, DNAJB13, DRC1, DRC7, DTHD1, EFCAB12, EFEMP1, EGFR, ENTPD2, ESPN, ETNPPL, FAM181A, FAM181A-AS1, FAM216B, FAM81B, FANK1, FAP,
FEZF1-AS1, FGFR3, FLNC, FOXB1, FOXJ1, FREM1, FRMPD2, FST, FYB2, GDF10, GDPD2, GFAP, GJB2, GJB6, GLIS3, GMNC, GREB1L, HHIP, HKDC1, HOATZ, HOGA1, HS3ST3A1, HSD17B6, IL33, IL5RA,
IRX3, IRX5, KCNE5, KIF19, LGR6, LINC00446, LINC00689, LINC00698, LINC00844, LINC00880, LINC01014, LINC01088, LRIG1, LRRC10B, LRRC46, LRRC9, MAP3K19, MIR7162, MKX, MORN5, MSTN, MSX2, NCKAP5-IT1, NEK5, NOG,
OBI1-AS1, ODAD1, OTOG, PAX3, PCAT4, PDLIM3, PI15, PI16, PIH1D2, PIK3C2G, PIRT, PLA2G5, PLIN5, PPP1R42, PRR18, RFX2, RMDN2-AS1, RN7SL585P, RNF43, RNY1P5, RPE65, RPL31P54, RSPH1, RSPH4A, SERPINI2,
SHISA3, SLC13A5, SLC25A48, SLC39A12, SLC47A2, SLC4A4, SNORA80E, SNX31, SPAG6, SPATA17, SPON1, SRGNP1, TECTB, TEKT1, TEKT4, TMEM190, TNC, TNFRSF11B, TOGARAM2, TPPP3, TSHR, TTC6, TTPA, UBXN10, USH1C,
USP2-AS1, VCAM1, VIPR2, VWA3A, VWA3B, WARS2-IT1, WDR38, WDR49, WDR93, WFIKKN2, ZBBX, ZMYND10, ZNF474
